Transcription factor: FOXD4L1 (forkhead box D4 like 1)
Species: Homo sapiens
Database: ChEA3 tissue library, prostate
Content: genes co-expressed with the factor in samples of this tissue

Co-expressed genes (300):
LRRC14B, TM4SF19-DYNLT2B, ACTG1P1, FAM170A, RP11-373N24.2, DUX4L9, RP3-336K20__B.2, BCL2L12P1, RPS17P1, AQP12B, AQP12A, RP4-801G22.3, AC092578.1, RP4-771M4.2, MTND4LP17, AC007969.4, RP4-633H17.2, CTD-2301A4.1, CYCSP12, MTND3P16, RP11-756P10.1, RP11-690C23.3, AC016561.1, MCFD2P1, AC096649.1,
CTD-2593A12.3, LIN28AP1, RP11-478C6.1, RP11-270B14.1, BRD9P2, RP11-731C17.1, RP4-682E18.1, Z95704.3, RP11-122G18.9, A4GNT, CTXN3, MSGN1, RP11-136I13.1, RP11-435F17.3, ACOT12, DPPA2P3, C1orf185, RP3-522D1.2, RPL3P13, AC092159.1, RP11-480D4.4, RPSAP39, ZDHHC19, UBL5P3, VN1R13P,
OR7E122P, SNAI1P1, RPL6P9, MAS1L, ASS1P7, AC092933.3, PABPC1P7, C3orf22, MRPL50P1, RP11-708J19.3, GUSBP6, RP11-369K17.2, RP11-98D18.7, ZNF603P, H1-8, RP11-440D17.5, DAP3P2, PRSS46P, ELOCP21, RXFP3, AC005041.11, RP11-648M2.1, GTF3AP1, CTC-447K7.1, AC069257.6,
IL38, UBTFL8, POU4F3, IL17B, ALG1L6P, RP5-837O21.2, SEPHS1P6, CTD-2235C13.1, MRPL57P3, AC009237.11, NPY5R, RP11-447H19.4, AC069213.4, GNAT1, RP11-517B11.6, CTD-2522B17.8, MARK3P3, EIF3KP1, TMED10P2, CTC-563A5.4, RP11-390G14.1, RP11-530A18.1, RP11-492I2.1, RPL7P17, RP11-416H1.1,
RP11-546B8.3, RP3-520B18.1, TEKT4, RPL21P42, RP11-123J14.4, TMED11P, OR13Z3P, RP11-466G12.2, RP11-57B24.1, RP11-451H23.1, CTD-3214H19.12, RP11-550I24.3, KRT18P63, SMIM23, RP11-669B18.1, MTCO2P21, RPL23AP40, RP11-332L8.1, GTF2F2P1, DDX11L10, RP11-449H3.2, RP11-157J24.1, RP11-447L10.1, RP11-457M11.6, TXNRD3,
TLR9, HSD3BP3, COX6B1P5, AC015977.5, RP11-206P5.2, CFAP100, HSPE1P23, TVP23BP1, ROPN1, HTR1F, HMGA1P2, ALG1L7P, C5orf52, RP11-72K17.1, AFP, HELT, TRIML1, RP11-10L12.1, AOX3P, OR14L1, AC016577.1, RP11-201K10.3, RP11-478C6.6, GMPSP1, SETP17,
COX20P2, ZNF474, RP11-668G10.2, RP11-10K17.3, SLC25A31, HMGB3P3, PRSS45P, TOB2P1, NEU4, RP11-764I5.1, SLC31A1P1, C6orf52, SPINK8, RAB5CP2, RPL17P17, TRIM61, RP11-72M10.4, GABRG1, SPZ1, AC007919.19, SETP11, BCL9P1, TIGD4, GAPDHP47, ZNF366,
HUS1B, AC068134.10, RP11-798K23.5, RPLP1P6, CTC-428G20.1, DDTP1, SOX30, VN1R20P, RP11-163O19.8, CPA3, CTD-2195M15.1, RPL12P21, GPX5, ADRA1B, CTD-2275D10.2, ALLC, CTD-2015H6.2, RP11-26H16.4, RP11-15B17.2, MTATP6P13, RP11-447H19.3, PRDX2P3, PLAC8L1, NKAPL, CCDC185,
RP1-130G2.1, SLC17A3, PRAMEF12, DAZL, SPATA9, AC010900.2, AC011242.5, LTC4S, AF196972.3, RP11-780M14.1, SEPHS2P1, RP11-379K17.5, TMPRSS11GP, XBP1P1, RP11-420L9.2, GDF9, RP11-427P5.3, LMX1A, RPL7P18, KRT18P15, ADAD1, GCNT2P1, RP11-723O4.3, RP11-395L14.13, RPS4XP7,
WBP11P1, ZKSCAN8P1, KLKB1, DCLK3, NAT8B, RP11-119J18.1, KCNMB2, HMGB3P22, GNL3LP1, IL4, GAPDHP59, ZNF33CP, MTND4P11, RP11-529F4.1, RP5-966M1.7, SLC34A1, AC016894.1, GUSBP4, RP11-384L8.2, RPL7P15, FAM53A, NHLRC1, RP11-83A24.1, PCDHA1, SLC6A7,
HGFAC, RPS14P8, PLSCR2, BTN1A1, RP11-381E24.4, AC020550.7, RP11-461G12.2, PIP5K1P1, GPR150, RP11-529A4.4, ARHGAP42P5, AC007919.18, RP11-281O15.7, RPL38P4, PRAMEF22, RP11-1029M24.1, C5orf58, PDHA1P1, HESX1, ERICH6, TEX56P, GBA3, TAFA1, ZNF732, CFAP184,
TMIE, SLC4A9, COX17, DKK2, AC010733.5, OTP, AC007679.4, NME5, LARP1P1, KRT8P29, NR1I2, MTCO3P9, SPATA45, TTC23L, ALMS1P1, RASL11B, AC009060.2, ROPN1L, ROPN1B, RPL7AP26, AC011742.3, RP11-65E22.2, SERBP1P3, NKX3-2, CDHR2
